protein-containing complex binding (GO:0044877)
Mus musculus, miEAA, GO Annotations indirect mature

microRNAs (445):
mmu-let-7b-5p, mmu-let-7c-5p, mmu-miR-101a-3p, mmu-miR-101b-3p, mmu-miR-105, mmu-miR-106a-5p, mmu-miR-107-3p, mmu-miR-10a-5p, mmu-miR-10b-5p, mmu-miR-1187, mmu-miR-1190, mmu-miR-1192, mmu-miR-1195, mmu-miR-1198-5p, mmu-miR-1199-5p, mmu-miR-122-5p, mmu-miR-124-3p, mmu-miR-1251-5p, mmu-miR-125a-5p, mmu-miR-125b-1-3p, mmu-miR-125b-2-3p, mmu-miR-125b-5p, mmu-miR-1264-3p, mmu-miR-126a-3p, mmu-miR-126a-5p,
mmu-miR-129-1-3p, mmu-miR-129-2-3p, mmu-miR-129-5p, mmu-miR-1298-5p, mmu-miR-1306-5p, mmu-miR-130b-3p, mmu-miR-132-3p, mmu-miR-133a-3p, mmu-miR-133a-5p, mmu-miR-134-5p, mmu-miR-135a-5p, mmu-miR-136-5p, mmu-miR-138-5p, mmu-miR-139-5p, mmu-miR-140-5p, mmu-miR-141-3p, mmu-miR-142a-3p, mmu-miR-142a-5p, mmu-miR-143-3p, mmu-miR-143-5p, mmu-miR-144-3p, mmu-miR-145a-5p, mmu-miR-146a-5p, mmu-miR-146b-5p, mmu-miR-148a-3p,
mmu-miR-149-5p, mmu-miR-150-5p, mmu-miR-155-5p, mmu-miR-15a-5p, mmu-miR-15b-5p, mmu-miR-16-5p, mmu-miR-17-3p, mmu-miR-17-5p, mmu-miR-181a-5p, mmu-miR-181b-5p, mmu-miR-181c-5p, mmu-miR-181d-5p, mmu-miR-182-3p, mmu-miR-182-5p, mmu-miR-184-3p, mmu-miR-1843b-5p, mmu-miR-185-5p, mmu-miR-188-3p, mmu-miR-188-5p, mmu-miR-1894-3p, mmu-miR-1895, mmu-miR-1896, mmu-miR-1897-5p, mmu-miR-1898, mmu-miR-18a-5p,
mmu-miR-18b-5p, mmu-miR-1902, mmu-miR-1904, mmu-miR-1906, mmu-miR-190a-5p, mmu-miR-1912-3p, mmu-miR-1927, mmu-miR-1929-5p, mmu-miR-1930-5p, mmu-miR-1933-3p, mmu-miR-1950, mmu-miR-1955-3p, mmu-miR-1955-5p, mmu-miR-1958, mmu-miR-195a-5p, mmu-miR-1968-5p, mmu-miR-1969, mmu-miR-1971, mmu-miR-1981-5p, mmu-miR-1983, mmu-miR-199a-3p, mmu-miR-199a-5p, mmu-miR-19a-3p, mmu-miR-19b-3p, mmu-miR-1a-3p,
mmu-miR-1b-5p, mmu-miR-200a-3p, mmu-miR-200b-3p, mmu-miR-200c-3p, mmu-miR-201-5p, mmu-miR-202-5p, mmu-miR-203-3p, mmu-miR-203-5p, mmu-miR-204-5p, mmu-miR-205-5p, mmu-miR-206-3p, mmu-miR-208a-3p, mmu-miR-208a-5p, mmu-miR-208b-3p, mmu-miR-20a-5p, mmu-miR-20b-5p, mmu-miR-210-3p, mmu-miR-211-5p, mmu-miR-212-3p, mmu-miR-212-5p, mmu-miR-2136, mmu-miR-214-3p, mmu-miR-216a-5p, mmu-miR-216b-5p, mmu-miR-218-5p,
mmu-miR-2183, mmu-miR-21a-5p, mmu-miR-22-3p, mmu-miR-221-3p, mmu-miR-222-3p, mmu-miR-223-3p, mmu-miR-224-5p, mmu-miR-23a-3p, mmu-miR-23b-3p, mmu-miR-24-3p, mmu-miR-25-3p, mmu-miR-26a-5p, mmu-miR-27a-3p, mmu-miR-27a-5p, mmu-miR-28a-5p, mmu-miR-28b, mmu-miR-28c, mmu-miR-290a-5p, mmu-miR-291a-3p, mmu-miR-291a-5p, mmu-miR-291b-3p, mmu-miR-291b-5p, mmu-miR-292a-5p, mmu-miR-294-3p, mmu-miR-295-3p,
mmu-miR-296-3p, mmu-miR-297a-5p, mmu-miR-297b-3p, mmu-miR-297b-5p, mmu-miR-297c-3p, mmu-miR-297c-5p, mmu-miR-298-5p, mmu-miR-29a-3p, mmu-miR-29a-5p, mmu-miR-29b-2-5p, mmu-miR-29b-3p, mmu-miR-29c-3p, mmu-miR-301b-3p, mmu-miR-302a-3p, mmu-miR-302b-3p, mmu-miR-302d-3p, mmu-miR-3057-3p, mmu-miR-3057-5p, mmu-miR-3058-5p, mmu-miR-3062-5p, mmu-miR-3064-3p, mmu-miR-3064-5p, mmu-miR-3065-5p, mmu-miR-3067-5p, mmu-miR-3068-5p,
mmu-miR-3070-2-3p, mmu-miR-3070-3p, mmu-miR-3071-5p, mmu-miR-3074-1-3p, mmu-miR-3074-2-3p, mmu-miR-3074-5p, mmu-miR-3075-5p, mmu-miR-3076-3p, mmu-miR-3077-3p, mmu-miR-3078-5p, mmu-miR-3079-5p, mmu-miR-3082-5p, mmu-miR-3085-3p, mmu-miR-3087-3p, mmu-miR-3088-3p, mmu-miR-3089-5p, mmu-miR-3090-3p, mmu-miR-3093-5p, mmu-miR-3095-5p, mmu-miR-3097-3p, mmu-miR-3098-3p, mmu-miR-3099-3p, mmu-miR-30a-5p, mmu-miR-30b-5p, mmu-miR-30c-5p,
mmu-miR-30d-5p, mmu-miR-30e-5p, mmu-miR-31-5p, mmu-miR-3100-3p, mmu-miR-3102-3p, mmu-miR-3102-5p, mmu-miR-3105-3p, mmu-miR-3106-5p, mmu-miR-3108-5p, mmu-miR-3110-3p, mmu-miR-3110-5p, mmu-miR-32-5p, mmu-miR-320-3p, mmu-miR-324-3p, mmu-miR-328-3p, mmu-miR-329-3p, mmu-miR-331-3p, mmu-miR-335-3p, mmu-miR-335-5p, mmu-miR-337-3p, mmu-miR-337-5p, mmu-miR-338-3p, mmu-miR-339-5p, mmu-miR-340-5p, mmu-miR-342-3p,
mmu-miR-343, mmu-miR-344-3p, mmu-miR-344c-3p, mmu-miR-344d-3p, mmu-miR-344e-3p, mmu-miR-344f-3p, mmu-miR-345-3p, mmu-miR-3470a, mmu-miR-3470b, mmu-miR-3471, mmu-miR-3473a, mmu-miR-3473c, mmu-miR-3473d, mmu-miR-3475-3p, mmu-miR-34a-5p, mmu-miR-34b-5p, mmu-miR-34c-5p, mmu-miR-350-3p, mmu-miR-3572-3p, mmu-miR-361-5p, mmu-miR-362-3p, mmu-miR-362-5p, mmu-miR-363-3p, mmu-miR-363-5p, mmu-miR-365-3p,
mmu-miR-367-3p, mmu-miR-369-3p, mmu-miR-374b-5p, mmu-miR-374c-5p, mmu-miR-375-3p, mmu-miR-376a-3p, mmu-miR-376c-3p, mmu-miR-377-3p, mmu-miR-378a-3p, mmu-miR-381-3p, mmu-miR-382-5p, mmu-miR-383-5p, mmu-miR-384-3p, mmu-miR-384-5p, mmu-miR-3961, mmu-miR-3967, mmu-miR-3971, mmu-miR-409-3p, mmu-miR-410-3p, mmu-miR-412-3p, mmu-miR-421-5p, mmu-miR-425-5p, mmu-miR-429-3p, mmu-miR-431-5p, mmu-miR-433-3p,
mmu-miR-434-3p, mmu-miR-449a-5p, mmu-miR-451a, mmu-miR-452-3p, mmu-miR-463-3p, mmu-miR-465a-5p, mmu-miR-465b-5p, mmu-miR-465c-5p, mmu-miR-466a-3p, mmu-miR-466a-5p, mmu-miR-466b-3p, mmu-miR-466c-3p, mmu-miR-466d-3p, mmu-miR-466d-5p, mmu-miR-466e-3p, mmu-miR-466e-5p, mmu-miR-466f, mmu-miR-466f-3p, mmu-miR-466f-5p, mmu-miR-466h-3p, mmu-miR-466h-5p, mmu-miR-466i-3p, mmu-miR-466i-5p, mmu-miR-466j, mmu-miR-466k,
mmu-miR-466l-3p, mmu-miR-466l-5p, mmu-miR-466m-3p, mmu-miR-466m-5p, mmu-miR-466n-3p, mmu-miR-466n-5p, mmu-miR-466o-3p, mmu-miR-466p-3p, mmu-miR-466p-5p, mmu-miR-466q, mmu-miR-467a-5p, mmu-miR-467b-3p, mmu-miR-467b-5p, mmu-miR-467c-3p, mmu-miR-467d-3p, mmu-miR-467e-3p, mmu-miR-467e-5p, mmu-miR-467f, mmu-miR-467g, mmu-miR-467h, mmu-miR-486a-5p, mmu-miR-486b-5p, mmu-miR-489-3p, mmu-miR-490-3p, mmu-miR-491-5p,
mmu-miR-495-3p, mmu-miR-497a-5p, mmu-miR-499-5p, mmu-miR-500-3p, mmu-miR-501-3p, mmu-miR-503-5p, mmu-miR-504-5p, mmu-miR-509-5p, mmu-miR-5098, mmu-miR-5101, mmu-miR-5104, mmu-miR-511-3p, mmu-miR-511-5p, mmu-miR-5110, mmu-miR-5113, mmu-miR-5114, mmu-miR-5116, mmu-miR-5119, mmu-miR-5121, mmu-miR-5123, mmu-miR-5124a, mmu-miR-5125, mmu-miR-5127, mmu-miR-5130, mmu-miR-5132-5p,
mmu-miR-5133, mmu-miR-5135, mmu-miR-532-3p, mmu-miR-539-3p, mmu-miR-539-5p, mmu-miR-541-5p, mmu-miR-542-3p, mmu-miR-543-3p, mmu-miR-544-5p, mmu-miR-546, mmu-miR-568, mmu-miR-574-5p, mmu-miR-590-3p, mmu-miR-590-5p, mmu-miR-592-5p, mmu-miR-654-5p, mmu-miR-665-3p, mmu-miR-669a-3-3p, mmu-miR-669a-3p, mmu-miR-669b-5p, mmu-miR-669c-3p, mmu-miR-669c-5p, mmu-miR-669d-5p, mmu-miR-669e-5p, mmu-miR-669f-3p,
mmu-miR-669m-3p, mmu-miR-669m-5p, mmu-miR-669n, mmu-miR-669o-3p, mmu-miR-672-3p, mmu-miR-673-3p, mmu-miR-673-5p, mmu-miR-674-5p, mmu-miR-675-3p, mmu-miR-677-5p, mmu-miR-680, mmu-miR-681, mmu-miR-684, mmu-miR-686, mmu-miR-690, mmu-miR-691, mmu-miR-692, mmu-miR-693-3p, mmu-miR-693-5p, mmu-miR-694, mmu-miR-6974-3p, mmu-miR-698-3p, mmu-miR-7013-3p, mmu-miR-7018-3p, mmu-miR-7023-3p,
mmu-miR-703, mmu-miR-704, mmu-miR-706, mmu-miR-7068-3p, mmu-miR-709, mmu-miR-710, mmu-miR-712-5p, mmu-miR-717, mmu-miR-7217-5p, mmu-miR-741-3p, mmu-miR-742-3p, mmu-miR-743a-3p, mmu-miR-743b-3p, mmu-miR-743b-5p, mmu-miR-758-3p, mmu-miR-759, mmu-miR-760-5p, mmu-miR-761, mmu-miR-763, mmu-miR-764-3p, mmu-miR-767, mmu-miR-770-5p, mmu-miR-7a-5p, mmu-miR-7b-5p, mmu-miR-802-5p,
mmu-miR-804, mmu-miR-871-5p, mmu-miR-874-3p, mmu-miR-875-3p, mmu-miR-875-5p, mmu-miR-876-5p, mmu-miR-877-5p, mmu-miR-878-5p, mmu-miR-881-3p, mmu-miR-882, mmu-miR-883a-3p, mmu-miR-883a-5p, mmu-miR-883b-3p, mmu-miR-9-5p, mmu-miR-92a-2-5p, mmu-miR-92a-3p, mmu-miR-92b-3p, mmu-miR-93-5p, mmu-miR-96-3p, mmu-miR-96-5p
